# KICSTOR complex

Organism: Homo sapiens
Source: HGNC gene groups

References: PMID:28199306.

Members (4):
KPTN KICS2 ITFG2 SZT2

Identifier: HGNC group 1393
